H3K9me3_GM12878_hg19_1
Homo sapiens, Harmonizome dataset ENCODE Histone Modification Site Profiles

Set type: histone modification site profile
Association: gene-histone modification site profile associations by modification of histone near gene in cell line
Measurement: histone DNA-binding by ChIP-seq

Genes (2383):
ABCA12, ABCA9, ABCB11, ABCC4, ABCD2, ACADM, ACOT12, ACOT2, ACOX3, ACOXL, ACSL4, ACSM3, ACTA1, ACTA2, ACTL8, ACTL9, ACVR2A, ACY3, ADAM9, ADAMTS10, ADAMTS15, ADAMTS17, ADAMTS20, ADAMTS7, ADAMTSL3,
ADAR, ADARB1, ADCY7, ADCYAP1, ADD1, ADGRE1, ADGRG2, ADGRG7, ADM, ADNP, ADORA2A, ADRA1D, ADRA2A, ADRA2C, ADRB1, ADSL, ADSS2, AFAP1L1, AFF2, AFG3L1P, AGGF1, AHR, AICDA, AIFM1, AIM2,
AJM1, AK2, AKAP10, AKAP19, AKR1A1, AKR1D1, AKR7L, AKT3, ALDH1A2, ALDH1L2, ALDH2, ALDH3B2, ALG1, ALG11, ALK, ALKBH3, ALOX15B, AMER1, AMN, AMN1, ANAPC7, ANGPTL5, ANKAR, ANKEF1, ANKMY2,
ANKRD18DP, ANKRD26P3, ANKRD30BP2, ANKRD34C, ANKRD36BP1, ANKRD36BP2, ANKRD54, ANO8, ANP32D, ANP32E, ANPEP, ANXA2R, ANXA3, AP3M2, AP4B1, APC, APOBEC3B, APOBEC4, APOL1, APOL3, APOO, APOOL, ARAF, ARFGAP3, ARHGAP20,
ARHGAP36, ARHGAP6, ARHGEF38, ARHGEF6, ARL4A, ARL6, ARMC2, ARPC5, ARRB2, ARRDC4, ARSD, ARSL, ART1, ASB13, ASCL2, ASIC2, ASXL2, ASZ1, ATAD1, ATF7IP2, ATG4A, ATG4B, ATOH1, ATP5F1EP2, ATP5MC3,
ATP6V1D, ATP7B, ATP8B1, ATXN7L1, AVPR1A, B3GALT6, B3GNT5, BAG1, BARHL1, BARHL2, BARX1, BCL6, BCOR, BDH1, BDNF, BEND4, BEX5, BFAR, BHLHE41, BIRC8, BLM, BMI1, BMP4, BNIP3, BOLA1,
BOLL, BORCS6, BPIFA2, BPIFC, BRCA1, BRD1, BRD7P3, BRINP1, BRK1, BSX, BTBD1, BTBD7, BTG2, BTG4, BTN3A3, BZW2, C10orf53, C10orf88, C12orf71, C12orf76, C17orf107, C19orf38, C1orf174, C1RL-AS1, C22orf39,
C2CD4B, C2CD5, C4BPB, C5orf52, C8orf82, C9orf72, CA10, CA6, CAB39L, CACNA1B, CACNG5, CACNG6, CADM1, CADM2, CALCB, CALHM6, CALY, CAMP, CAMSAP1, CAMTA1, CASC15, CASP10, CASP2, CASP4, CAV2,
CBL, CBLN1, CBLN4, CBR1, CBX1, CBX3, CBX4, CBX5, CBX8, CCDC117, CCDC150, CCDC166, CCDC177, CCDC180, CCDC185, CCDC7, CCDC71, CCDC71L, CCDC81, CCDC88C, CCDC90B, CCL16, CCL18, CCL5, CCN4,
CCNA1, CCNB1, CCNI2, CCNQ, CCR7, CD1D, CD300LD-AS1, CD38, CD48, CD69, CD7, CD99L2, CD99P1, CDC14B, CDC16, CDC27, CDC50B, CDC7, CDCP1, CDH17, CDH2, CDH3, CDH4, CDIP1, CDK10,
CDK12, CDK20, CDK5RAP2, CDKN2A-AS1, CDO1, CDS1, CDV3, CDX4, CEACAM19, CELSR1, CELSR3, CENPBD1P, CEP126, CEP15, CEP295, CEP41, CEP44, CEP72, CERS5, CERS6, CFAP58, CFAP90, CFAP91, CFL1, CFL1P1,
CHAC2, CHCHD2, CHD2, CHEK2P2, CHIA, CHMP3, CHMP5, CHORDC1, CHPT1, CHRNE, CHTF8, CHTOP, CIART, CIB3, CIMIP6, CISD3, CITED1, CKB, CKLF, CKLF-CMTM1, CLCN1, CLDN14, CLEC11A, CLEC12A, CLEC14A,
CLEC2D, CLEC4E, CLEC7A, CLINT1, CLTA, CLTCL1, CLVS1, CMTM8, CNGA3, CNKSR3, CNMD, COG6, COIL, COL25A1, COL28A1, COMMD10, COMMD5, COMMD8, COQ2, CORO2B, COX16, COX4I1, COX6C, COX7C, COX8C,
CP, CPA4, CPAP, CPD, CPEB1, CPLX2, CPQ, CPXM1, CR1L, CRADD, CRAT, CREB3, CRH, CRLF2, CRMP1, CRNDE, CRY1, CRYZ, CSDE1, CSF2RA, CSKMT, CSNK1A1, CSNK1G3, CSNK2A1, CST13P,
CSTF2, CTBP2, CTDNEP1, CTSL, CTSV, CUEDC1, CWC15, CXCL14, CXCR5, CXorf58, CYB5A, CYB5B, CYP17A1, CYP19A1, CYP26B1, CYP2J2, CYP2R1, CYP4F11, CYP51A1, CYP7B1, CYRIA, CYTH4, DACH2, DBX1, DCAF12,
DCAF12L1, DCAF12L2, DCAF4L2, DCANP1, DCHS2, DCLRE1B, DCP1B, DCTN3, DCTPP1, DDIT4, DDX10, DDX11L1, DDX11L9, DDX18, DDX25, DDX27, DDX31, DDX39B, DDX50, DDX60, DECR1, DEF8, DEFB115, DEGS2, DEK,
DENND5A, DESI1, DESI2, DET1, DGKK, DGKZ, DGUOK, DHRS2, DHX15, DHX29, DHX40, DICER1, DICER1-AS1, DIO3, DKC1, DKK2, DKKL1, DLEC1, DLEU2, DLGAP1, DLGAP2, DLX1, DLX2, DLX3, DLX4,
DLX6, DMAC2L, DMRT1, DNAAF5, DNAAF6, DNAH11, DNAJC7, DNAL4, DNASE1L1, DNM3, DOCK1, DORIP1, DPP6, DPT, DPY19L2P3, DQX1, DRD5, DRG1, DSC3, DUSP6, DYNLRB2, DYNLT3, EAF1, EAF2, EBF2,
EBF3, EBP, ECD, ECT2, EDC3, EDDM3B, EED, EEF1E1, EEF1E1-BLOC1S5, EEF2K, EEFSEC, EGFL6, EGR2, EGR4, EHF, EHHADH, EIF1, EIF2S1, EIF3D, EIF3E, EIF3L, EIF3M, EIF4A2, EIF5A2, EIPR1,
ELAVL3, ELFN1, ELK1, ELMOD1, ELMOD2, ELOVL2, ELP5, EMBP1, EMC10, EMC7, EMC8, EML4, EMX1, EMX2, EMX2OS, EN2, ENDOU, ENOSF1, ENTHD1, ENTREP2, EOLA2, EPB41L4A-AS1, EPCIP, EPCIP-AS1, EPHA10,
EPHA4, EPHA7, EPHX2, EPS15, EPS15L1, ERBB2, ERCC6, ERG, ERN2, ERRFI1, ERVMER34-1, ERVV-1, ESR2, ESX1, ETNK1, ETV1, EVI2B, EVX1, EXOC1, EXOSC2, EZH1, EZR, F3, FAAH, FABP6,
FAM110C, FAM117A, FAM149B1, FAM153CP, FAM170A, FAM174B, FAM181A, FAM181B, FAM184A, FAM215A, FAM218A, FAM221A, FAM241B, FAM3A, FAM47E, FAM47E-STBD1, FAM50B, FAM81A, FANCL, FAS, FAT1, FAT2, FAT4, FBLL1, FBN2,
FBXL12, FBXO33, FBXO5, FBXO8, FBXW2, FBXW4, FCHO2, FCN1, FCRLA, FDX1, FETUB, FEZF1, FGD3, FGF13, FGF14-IT1, FGFRL1, FHAD1, FHIP1A, FHL1, FILIP1, FKBP1AP1, FLJ21408, FLJ25758, FLJ30679, FLJ36000,
FLJ45079, FMC1, FN3K, FNBP1, FOXB1, FOXB2, FOXD3, FOXE1, FOXG1, FOXI2, FOXO3B, FOXQ1, FOXRED2, FPR1, FRG1, FRG1BP, FRMD5, FRMD8P1, FRMPD2, FSBP, FSD2, FSIP1, FTHL17, FTX, FUBP3,
FUS, FYRD1, FZD1, FZD10, FZD2, FZD5, FZD7, FZD8, G6PD, GABPB1, GABRA5, GABRB1, GAD1, GADD45A, GALM, GALNT9, GALR1, GAPDH, GAPVD1, GARIN3, GARIN5A, GAS2, GAS2L1, GAS7, GATA3,
GATAD2B, GBA2, GBX2, GCC1, GCLC, GDAP2, GEMIN2, GEMIN8, GGTA1P, GHSR, GINS3, GJD3, GLA, GLDN, GLIS3, GLO1, GLS2, GLUD2, GNAI1, GNAQ, GNB1L, GNG4, GNG5, GNL3L, GOLGA8A,
GOPC, GPAM, GPATCH2L, GPC2, GPC3, GPC4, GPC6, GPKOW, GPNMB, GPR101, GPR15, GPR155, GPR158, GPR174, GPR176, GPR18, GPR180, GPR25, GPR6, GPR88, GRAMD2B, GRAP2, GREM1, GRHL3, GRIN1,
GRIPAP1, GRK1, GRK4, GRM8, GSC, GSDMB, GSDMD, GSPT1, GSPT2, GSTM2P1, GSTM3, GSX1, GSX2, GTF2A1, GTF2B, GTF3A, GTF3C4, GTPBP1, GTPBP3, GUCD1, GUCY1B1, GUSBP10, GUSBP11, GVINP1, GZMA,
H1-0, H1-1, H1-6, H19, H2AX, H2BC3, H2BC6, H2BW1, H3C3, H3C6, H4C3, H4C6, H4C7, HABP2, HACD4, HAND1, HAR1B, HAS1, HCCS, HCK, HCN1, HDGFL1, HDX, HEATR3, HEATR9,
HEBP1, HENMT1, HEPACAM, HEYL, HIF1A-AS2, HIRA, HK2, HLA-DRB5, HLF, HLTF, HLX, HMCN1, HMGB4, HMGCR, HMGCS1, HMGN3, HMX1, HMX3, HNRNPA1, HNRNPA1P10, HNRNPA2B1, HNRNPC, HNRNPH2, HNRNPK, HNRNPU,
HNRNPUL2, HNRNPUL2-BSCL2, HOMER2, HORMAD2, HOTTIP, HOXA10, HOXA10-HOXA9, HOXA11, HOXA11-AS, HOXA13, HOXB8, HOXC13, HOXD1, HPCAL4, HPSE2, HS3ST2, HSBP1, HSD17B12, HSD17B4, HSF4, HSF5, HSPA2, HSPA7, HSPA8, HSPBAP1,
HTR2C, HTR5A, HTR7, HTR7P1, HUS1B, HYDIN, HYI, HYPK, IARS1, ID4, IFIT2, IFNA2, IFNB1, IFNW1, IFT27, IFT38, IFT88, IGF1R, IGSF3, IL13, IL17A, IL17C, IL1A, IL1B, IL1RAPL2,
IL1RN, IL21, IL21R, IL23R, IL32, IL36B, IL36R, IL3RA, ILKAP, IMPACT, INA, INGX, INPP5F, INSIG1, INSIG2, INTS6L, INTU, IQCB1, IQCF1, IQCF2, IQCF3, IREB2, IRF1, IRS2, IRS4,
IRX2, IRX2-DT, IRX5, ISG15, ISG20L2, ISL1, ITGA6, ITM2B, IVNS1ABP, IZUMO1, JADE3, JAKMIP1, JAML, JRK, JUP, KBTBD7, KCNA1, KCNA3, KCNA4, KCNA5, KCNC3, KCNE5, KCNG3, KCNH4, KCNH8,
KCNIP1, KCNIP4, KCNJ5-AS1, KCNS2, KCTD8, KDF1, KDM3A, KDM3B, KDM4D, KDM5B, KDM7A, KHSRP, KIDINS220, KIF5C, KISS1, KLF11, KLF14, KLF4, KLF6, KLHL20, KLHL25, KLHL3, KLHL34, KLHL35, KLHL6,
KLHL9, KLKB1, KLKP1, KLRC1, KMT2E, KNTC1, KPNA2, KRABD3, KREMEN1, KRR1, KRT10, KRT10-AS1, KRTAP10-1, KRTAP10-5, KRTAP13-3, KRTAP16-1, KRTAP19-2, KRTAP19-4, KRTAP25-1, KRTAP4-6, KRTAP5-8, KRTAP7-1, KYNU, L1TD1, L2HGDH,
L3MBTL1, LACTB, LACTB2, LAIR1, LAMC2, LAMTOR1, LAPTM4B, LAPTM5, LAS1L, LAYN, LBR, LBX1, LCE3D, LDHA, LDLRAD2, LDOC1, LECT2, LEF1, LEO1, LEP, LEPR, LEPROT, LGALS14, LGALS3, LGMN,
LHX2, LIAS, LINC00051, LINC00102, LINC00114, LINC00173, LINC00239, LINC00261, LINC00272, LINC00303, LINC00304, LINC00309, LINC00317, LINC00421, LINC00466, LINC00472, LINC00589, LINC00612, LINC01548, LINC02389, LINC03124, LIPG, LIPJ, LMF2, LNX2,
LOC100128076, LOC100128164, LOC100128398, LOC100128531, LOC100130992, LOC100131257, LOC100131496, LOC100132891, LOC100190940, LOC100272217, LOC100288842, LOC100289495, LOC100289511, LOC100335030, LOC100499194, LOC100499484, LOC100506207, LOC100506730, LOC100507156, LOC100507194, LOC100507346, LOC100507389, LOC100507391, LOC100507564, LOC100507577,
LOC100507600, LOC146481, LOC151174, LOC255654, LOC284578, LOC285484, LOC285593, LOC285627, LOC285819, LOC286177, LOC286367, LOC375196, LOC389705, LOC399715, LOC400548, LOC401320, LOC401463, LOC440173, LOC441601, LOC642236, LOC643387, LOC643441, LOC644189, LOC646762, LOC728739,
LOC729911, LONRF3, LPO, LPP, LPP-AS2, LPXN, LRATD1, LRATD2, LRFN5, LRG1, LRP2BP, LRRC24, LRRC3, LRRC4, LRRC8B, LRRK2, LRRTM1, LRSAM1, LTAP1, LTBP1, LTV1, LUC7L2, LUZP4, LVRN, LY6H,
LY86, LY9, LYPD6, MAB21L1, MAB21L2, MACROD2, MACROD2-AS1, MAGEC3, MAGED1, MAGEE2, MAGEH1, MAGEL2, MAGOH, MAGOHB, MAGT1, MAL2, MAMLD1, MAN2A1, MAOA, MAP10, MAP7D2, MARK1, MARK2P9, MAT2A, MBIP,
MBNL3, MBOAT4, MCC, MCCC2, MCIDAS, MCM3AP, MCMDC2, MDGA2, MDM2, MDM4, MEAF6, MED22, MED27, MED4, MEF2D, MEG3, MEGF10, MEI1, MEIOC, MEIS2, MELK, MESTIT1, METTL22, METTL25B, METTL6,
MEX3B, MEX3C, MFAP3L, MFSD11, MGA, MGARP, MGAT4A, MGC12916, MGRN1, MICAL3, MICOS10, MICOS10-NBL1, MID2, MIER2, MIMT1, MINDY3, MIR106A, MIR1179, MIR1238, MIR1244-2, MIR1244-3, MIR1247, MIR1248, MIR127, MIR1301,
MIR134, MIR1343, MIR137, MIR142, MIR1469, MIR181A2HG, MIR185, MIR18B, MIR1908, MIR196A1, MIR21, MIR211, MIR23C, MIR2682, MIR299, MIR3121, MIR3147, MIR3153, MIR3177, MIR3194, MIR3201, MIR3202-2, MIR337, MIR339, MIR34B,
MIR34C, MIR3529, MIR3610, MIR3614, MIR3616, MIR3651, MIR3656, MIR3689A, MIR3689B, MIR3689C, MIR3689D1, MIR3689D2, MIR3689E, MIR3689F, MIR3690, MIR3692, MIR3714, MIR378C, MIR379, MIR382, MIR3910-1, MIR3910-2, MIR3975, MIR411, MIR4255,
MIR4278, MIR4280, MIR4290, MIR431, MIR4329, MIR433, MIR4422, MIR4439, MIR4457, MIR4471, MIR4474, MIR4485, MIR4514, MIR4515, MIR4536-1, MIR4645, MIR4659A, MIR4659B, MIR4683, MIR4684, MIR4734, MIR4743, MIR4750, MIR4766, MIR4776-1,
MIR4776-2, MIR4792, MIR4795, MIR4797, MIR485, MIR487A, MIR504, MIR5047, MIR517A, MIR519D, MIR520A, MIR548AE2, MIR548W, MIR548Y, MIR572, MIR597, MIR602, MIR603, MIR627, MIR636, MIR643, MIR658, MIR659, MIR663A, MIR665,
MIR668, MIR675, MIR7-2, MIR708, MIR888, MIR890, MIR935, MIS18BP1, MITF, MKRN3, MKX, MLC1, MLEC, MLH3, MLNR, MMADHC, MMEL1, MNDA, MOGAT1, MORC2, MORF4L2, MORN5, MOV10, MOV10L1, MPHOSPH6,
MPHOSPH8, MPI, MPLKIP, MPP1, MR1, MRAP2, MRAS, MREG, MRFAP1L1, MRGPRD, MRGPRG, MRGPRG-AS1, MROH7, MROH7-TTC4, MRPL20, MRPL42P5, MRPL50, MRPL52, MRPS14, MRPS21, MRPS22, MRPS24, MRPS33, MRRF, MRS2P2,
MS4A13, MS4A6A, MSC, MSL3B, MST1P2, MSX2, MTARC2, MTFP1, MTFR2, MTHFD1, MTHFSD, MTMR1, MTMR8, MTREX, MTRNR2L1, MTRNR2L8, MTUS2, MTX3, MUC13, MUTYH, MVB12B, MX2, MXRA5, MYLIP, MYO10,
MYO19, MYO1H, N4BP1, N4BP2L2, N4BP3, NAA60, NACA4P, NAF1, NAIF1, NALF2, NANP, NANS, NAP1L2, NAPB, NAPSB, NARS2, NAXD, NBPF1, NBPF10, NBR2, NCAPH2, NCOA3, NCR3LG1, NCRUPAR, NDFIP1,
NDFIP2, NDN, NDUFA1, NDUFA5, NDUFA8, NDUFS4, NEAT1, NEFL, NEFM, NEGR1, NEK3, NET1, NEUROD1, NFIA, NFIL3, NFKBIA, NFU1, NGDN, NHERF4, NHLH2, NHLRC1, NHS, NIBAN3, NID1, NINL,
NKAPD1, NKAPL, NKIRAS1, NKIRAS2, NKX2-2, NKX2-3, NKX2-4, NKX2-6, NKX2-8, NKX3-1, NKX6-1, NKX6-2, NLRP6, NMD3, NMI, NMNAT2, NMRAL2P, NOL11, NOP10, NOP14, NOP58, NOS3, NOX5, NPAS4, NPBWR1,
NPFFR1, NPM1, NPR3, NPTX2, NR1I3, NR3C2, NRBF2, NRBP2, NRDC, NRDE2, NRG3, NRK, NRON, NSDHL, NSMCE1, NSMCE4A, NSUN2, NSUN5, NSUN7, NUAK2, NUB1, NUDT11, NUDT13, NUP210P1, NUP35,
NUP58, NUP62CL, NXPE1, NXPE3, NXT2, OAT, OBI1, OCIAD1, ODF1, OFD1, OGT, OLIG1, OLIG2, OLIG3, OPHN1, OR10AD1, OR10H3, OR10H4, OR14I1, OR1F1, OR1F2P, OR1L3, OR2AK2, OR2AT4, OR2C1,
OR2G6, OR2L13, OR2T3, OR2V2, OR2Z1, OR4C15, OR4D11, OR4D5, OR52N2, ORC1, ORM2, ORMDL1, OSR2, OTUD6A, OXR1, OXSR1, P2RX5, P2RX5-TAX1BP3, P2RX7, P2RY10, PABPC5, PABPN1, PACS2, PANK3, PAPOLB,
PARN, PARP12, PATE4, PATL2, PAX1, PAX6, PAX6-AS1, PAX9, PAXBP1, PAXX, PBK, PC, PCBP1, PCBP1-AS1, PCDH10, PCDH17, PCDH19, PCDH7, PCDH8, PCDH9, PCDHA10, PCDHA12, PCDHA13, PCDHA5, PCDHA6,
PCDHA7, PCDHA8, PCDHA9, PCDHAC1, PCDHAC2, PCDHB13, PCDHB14, PCDHB2, PCDHB3, PCDHGA1, PCDHGC4, PCP4L1, PCSK1, PCSK6, PCTP, PDE6B, PDHA1, PDRG1, PDXP, PDZD4, PEG10, PEG3, PELI1, PER3, PFKFB2,
PGAP3, PGBD1, PGBD4, PGBD5, PGK1, PGPEP1L, PHAX, PHF14, PHF20, PHF20L1, PHF2P1, PHF8, PHGDH, PHOX2A, PHYHIPL, PIGA, PIGG, PIGH, PIGW, PIH1D2, PIK3C3, PIK3IP1, PIK3R1, PIMREG, PIP4P1,
PIP5K1A, PITPNC1, PITX3, PIWIL4, PKDREJ, PLA2G6, PLD4, PLEKHA1, PLEKHA5, PMAIP1, PMFBP1, PMS2CL, PNPLA4, PNPO, POLA1, POLA2, POLE, POLE2, POLR1D, POLR2M, POU3F2, POU3F3, POU3F4, POU4F2, POU4F3,
PP12613, PPIA, PPIE, PPIEL, PPIG, PPM1E, PPM1F, PPM1L, PPP1R2B, PPP1R2C, PPP1R36, PPP1R37, PPP1R3C, PPP1R3F, PPP1R8, PPP2R2C, PPP3CA, PPP3CA-DT, PPP4R3B, PPP4R4, PQBP1, PRAF2, PRDM13, PRDM14, PRDM2,
PRDM4, PRDM7, PRKCA, PRKD1, PRLHR, PROM1, PRP4K, PRPF38A, PRPS2, PRR14L, PRR23C, PRRG1, PRRX1, PRSS3, PRSS30P, PRSS38, PRSS42P, PSCA, PSD3, PSMA4, PSMA8, PSMB7, PSMC1, PSMD10, PSMD11,
PSMD12, PSMD14, PTCH1, PTCHD1, PTENP1, PTGDR, PTGR1, PTGS1, PTK2, PTOV1, PTPA, PTPDC1, PTPN1, PTPN3, PUS3, PWP1, PYGL, PYGO1, R3HCC1L, RAB11FIP1, RAB14, RAB18, RAB29, RAB37, RAB3C,
RAB4A, RABGGTB, RACGAP1, RACGAP1P1, RAD21, RAD21-AS1, RAD51C, RAD9B, RADIL, RAET1G, RAET1K, RALBP1, RALGAPB, RALY, RANBP17, RAPH1, RASEF, RASGRF1, RASGRF2, RASIP1, RASL10A, RASSF10, RAX, RBFOX1, RBFOX2,
RBM15, RBM18, RBM20, RBM24, RBM3, RBM33, RBM44, RBMXL3, RBP7, RBPJ, RCBTB2, RDH13, RDH16, REEP5, REL, REXO2, REXO4, RFC5, RFPL3, RFX5, RGCC, RGL1, RGP1, RGS2, RGS22,
RHOB, RHOH, RHOXF1, RIBC2, RILPL2, RIOK2, RIPK4, RIPPLY3, RMI1, RMP64, RNASE11, RNASE12, RNASE6, RNF113A, RNF113B, RNF126P1, RNF130, RNF135, RNF32, RNF32-DT, RNLS, RO60, ROBO3, ROCK1P1, RORB,
RP9P, RPA2, RPA3, RPA4, RPE, RPF1, RPIA, RPL10, RPL11, RPL12, RPL13, RPL15, RPL22L1, RPL23, RPL23A, RPL30, RPL31, RPL34, RPL37, RPL37A, RPL39, RPL4, RPL7A, RPL9, RPLP0,
RPLP0P2, RPLP1, RPP25L, RPP30, RPRM, RPS15A, RPS20, RPS25, RPS26, RPS27, RPS27L, RPS3A, RPS4X, RPS6, RPS6KA3, RPS6KA6, RPS6KC1, RPSA, RRAGB, RRP15, RSL1D1, RSL24D1, RSRC2, RTBDN, RTCB,
RTKN2, RTL10, RTL6, RTL8C, RTP4, RUNX1, RUVBL1, S100A13, S100PBP, SAE1, SAMD14, SAMD9, SAR1A, SASH1, SC5D, SCAND2P, SCAND3, SCARB2, SCARNA15, SCARNA27, SCCPDH, SCEL, SCG3, SCIN, SCML1,
SCML2, SDF4, SDHAF3, SDHAF4, SDR42E1, SEC23IP, SEC61A2, SEC62, SECISBP2L, SEH1L, SEL1L, SELENOK, SELENON, SELP, SEMA4D, SEPHS2, SEPSECS, SEPTIN10, SERINC4, SERINC5, SERPINA9, SERPINB1, SERPINB6, SETMAR, SETX,
SEZ6L, SF1, SF3B1, SFI1, SFPQ, SFSWAP, SFT2D1, SFXN1, SGCE, SGK1, SGSM1, SGSM2, SH3BGRL2, SH3RF1, SHANK3, SHE, SHISA3, SHISAL2A, SHROOM2, SIDT1, SIKE1, SIRPB1, SIX2, SIX6, SKA1,
SKAP1, SKAP2, SLAMF8, SLC10A4, SLC13A5, SLC15A1, SLC16A2, SLC18A3, SLC22A12, SLC22A15, SLC25A12, SLC25A13, SLC25A21, SLC25A28, SLC2A2, SLC2A8, SLC30A7, SLC32A1, SLC35B3, SLC35D4, SLC35F1, SLC35G2, SLC35G5, SLC37A2, SLC39A11,
SLC3A2, SLC41A2, SLC44A1, SLC45A2, SLC49A4, SLC66A1LP, SLC67A1-AS, SLC6A5, SLC7A10, SLCO3A1, SLFN12L, SLFN5, SLIT2, SLITRK3, SLITRK5, SMAD1, SMARCA1, SMARCB1, SMC1B, SMIM10L2A, SMIM10L2B, SMIM15, SMIM43, SMTNL2, SNAP25,
SNAP91, SNHG1, SNHG12, SNHG15, SNHG29, SNHG5, SNHG8, SNIP1, SNORA11B, SNORA13, SNORA14B, SNORA16A, SNORA21, SNORA24, SNORA44, SNORA50C, SNORA56, SNORA57, SNORA6, SNORA61, SNORA65, SNORA70, SNORA70C, SNORA70E, SNORA71D,
SNORA79, SNORA81, SNORA84, SNORA9, SNORD104, SNORD15B, SNORD16, SNORD18A, SNORD2, SNORD21, SNORD22, SNORD24, SNORD25, SNORD26, SNORD27, SNORD28, SNORD29, SNORD30, SNORD31, SNORD35A, SNORD36A, SNORD36B, SNORD36C, SNORD42B, SNORD45A,
SNORD45B, SNORD45C, SNORD49A, SNORD49B, SNORD4A, SNORD50A, SNORD50B, SNORD54, SNORD65, SNORD68, SNORD83A, SNORD83B, SNRPB2, SNRPD3, SNX16, SNX18, SNX8, SOD1, SOHLH2, SORCS3, SOWAHA, SOWAHB, SOWAHC, SOX1, SOX11,
SOX17, SOX3, SP5, SP8, SP9, SPACA1, SPACA7, SPAG17, SPAG6, SPART-AS1, SPATA18, SPATA19, SPATA3, SPATA4, SPATA45, SPATA6, SPATA6L, SPESP1, SPG11, SPICE1, SPIDR, SPMIP4, SPOCD1, SPRY2, SPTLC1,
SRD5A1, SREBF2, SRL, SRRM2, SRSF1, SRSF12, SRSF2, SRSF3, SRSF5, SRSF6, SRSF7, SSR1, SSX8P, ST13, ST14, ST20, ST20-MTHFS, ST8SIA3, ST8SIA6, STAG3, STARD7, STAT1, STAU1, STBD1, STK32C,
STK38L, STK40, STKLD1, STN1, STOM, STOX2, STPG2, STXBP3, STXBP5L, SUCLG2, SUCNR1, SUGCT, SUMO1P3, SUMO3, SUN5, SUPT16H, SUPT20H, SV2B, SVEP1, SWAP70, SYNM, SYT10, SYT12, SYT13, SYT9,
SYTL5, TACSTD2, TAF15, TAF9B, TAFA5, TAFAZZIN, TAL1, TAOK2, TARM1, TAS1R3, TASOR, TASOR2, TBC1D19, TBC1D2, TBC1D30, TBC1D8B, TBCD, TBL1X, TBX18, TBX2, TBX20, TBX3, TBX4, TC2N, TCERG1,
TCERG1L, TCF24, TCF25, TCL6, TDRD10, TEAD1, TEAD2, TENT5A, TENT5C, TERC, TERF1, TERT, TEX14, TEX19, TEX28, TFAP2A, TFF2, TFG, TGM5, THADA, THAP9, THBS1, THBS4, THEM4, THNSL2,
TIAL1, TIAM1, TICAM2, TIGD7, TIMCC, TIMM17B, TIMM22, TIPRL, TJP1, TK2, TKTL1, TKTL2, TLE1, TLN1, TLNRD1, TLR10, TLR2, TLR4, TLX3, TM2D2, TMCO5B, TMED1, TMEM187, TMEM200C, TMEM218,
TMEM232, TMEM252, TMEM255A, TMEM260, TMEM277P, TMEM33, TMEM41B, TMEM44, TMEM45B, TMEM51, TMEM51-AS1, TMEM54, TMLHE, TMPRSS12, TMSB4X, TNFRSF10A, TNFRSF10A-DT, TNFRSF19, TNFSF14, TNFSF9, TNK1, TNRC6B, TOB2, TOE1, TOMM20,
TOMM22, TOMM40, TP53I11, TPH2, TPK1, TPRKB, TPST2, TPT1, TPTEP1, TRA2B, TRAK1, TRANK1, TRAPPC12, TRAPPC2, TRAPPC4, TRIL, TRIM22, TRIM25, TRIM36, TRIM59, TRIM68, TRIM71, TRMT10B, TRMT10C, TRMT44,
TRPA1, TRPC6, TSC22D1, TSEN15, TSPAN14, TSPAN2, TSPAN6, TSR1, TTC14, TTC23L, TTC29, TTC38, TTC39B, TTC9C, TTLL12, TTLL4, TTLL7, TTYH1, TUBA1B, TUBGCP3, TWIST2, TWSG1, TXNIP, TXNL1, TYMSOS,
TYW2, TYW3, UACA, UAP1, UBAP2L, UBC, UBE2C, UBE2Q2, UBE2QL1, UBE2S, UBE3A, UBE4A, UBL4A, UBXN10, UCHL5, UCK2, UCP1, UGCG, UGDH, UGT8, UHMK1, ULBP1, ULBP2, ULBP3, ULK2,
UMPS, UNC13B, UNC5D, UNC79, UQCRFS1, URB1, URB1-DT, USP1, USP11, USP13, USP18, USP27X, USP29, USP4, USP43, USP51, UTP11, UTP14C, UTP23, UTP4, UXT, VAC14, VANGL1, VAPA, VAPB,
VAX1, VBP1, VCF2, VCPKMT, VDAC1, VGLL2, VIPR1, VIPR2, VN1R2, VPS29, VPS37B, VPS39, VRK2, VSX1, VWA3B, VWC2L, WARS2, WASF3, WBP2NL, WDFY2, WDR13, WDR24, WDR26, WDR3, WDR35,
WDR36, WDR44, WDR45, WDR74, WDR89, WEE1, WFDC10B, WFDC2, WNK3, WNT2, WRNIP1, WWP1, WWTR1, XAGE5, XCR1, XKR4, XKR9, XKRX, XPNPEP3, XPO1, XPR1, XRCC6, YAP1, YARS1, YBX3P1,
YIPF4, YJU2B, YOD1, YPEL3, YWHAQ, YY2, ZAR1, ZBED6, ZBTB17, ZBTB40, ZBTB43, ZBTB8B, ZC3H12C, ZC4H2, ZCCHC12, ZCCHC14, ZCCHC4, ZCCHC7, ZFAND4, ZFAND6, ZFP28, ZFP36L1, ZFP41, ZFP91, ZFP91-CNTF,
ZFPM2, ZFR, ZFYVE27, ZG16B, ZIC2, ZIC3, ZIC4, ZIM2, ZMIZ2, ZMYM6, ZNF107, ZNF135, ZNF18, ZNF189, ZNF200, ZNF204P, ZNF212, ZNF215, ZNF22, ZNF22-AS1, ZNF226, ZNF229, ZNF253, ZNF257, ZNF264,
ZNF267, ZNF28, ZNF280B, ZNF280C, ZNF280D, ZNF285, ZNF30, ZNF302, ZNF324B, ZNF329, ZNF331, ZNF334, ZNF347, ZNF35, ZNF366, ZNF391, ZNF404, ZNF417, ZNF426, ZNF429, ZNF433, ZNF449, ZNF473CR, ZNF486, ZNF488,
ZNF493, ZNF503, ZNF503-AS1, ZNF503-AS2, ZNF507, ZNF518A, ZNF528, ZNF542P, ZNF544, ZNF555, ZNF556, ZNF560, ZNF57, ZNF582, ZNF597, ZNF606, ZNF611, ZNF626, ZNF669, ZNF677, ZNF680, ZNF681, ZNF682, ZNF683, ZNF69,
ZNF7, ZNF702P, ZNF71, ZNF711, ZNF738, ZNF75A, ZNF780A, ZNF780B, ZNF784, ZNF788P, ZNF8, ZNF804A, ZNF813, ZNF814, ZNF833P, ZNF835, ZNF844, ZNF846, ZNF85, ZNF878, ZNF90, ZNF98, ZNRF2P2, ZNRF3, ZNRF4,
ZPBP, ZPBP2, ZRANB2, ZSCAN1, ZSCAN18, ZSCAN23, ZSCAN31, ZWILCH
